# DNA biosynthetic process

Organism: Arabidopsis thaliana
Source: Gene Ontology annotations
Aspect: biological process
Evidence codes: IEA electronic annotation; IMP mutant phenotype

The biosynthetic process resulting in the formation of DNA.

Genes annotated directly (1):
- EDA35 (temperature sensing protein-like protein): acts upstream of or within, IMP PMID:30484867

Genes annotated directly: involved in, IEA (22):
- AT1G14460 (AAA-type ATPase family protein)
- AT1G49250 (ATP-dependent DNA ligase)
- AT1G58889 (pseudo)
- AT1G59265 (pseudo)
- AT4G18820 (AAA-type ATPase family protein)
- AT4G24790 (AAA-type ATPase family protein)
- AT4G32700 (MUS308 and mammalian DNA polymerase-like protein)
- AT5G45720 (AAA-type ATPase family protein)
- AT5G63960 (DNA polymerase delta subunit 1)
- ATLIG4 (DNA ligase IV)
- LIG1 (DNA ligase 1)
- LIG6 (DNA LIGASE 6)
- MATR
- POLD2 (DNA polymerase delta small subunit)
- POLGAMMA1 (polymerase gamma 1)
- POLGAMMA2 (polymerase gamma 2)
- Pol{lambda} (DNA polymerase lambda (POLL))
- RE2 (pseudo)
- REV1 (DNA-directed DNA polymerase)
- STI (AAA-type ATPase family protein)
- TIL1 (DNA polymerase epsilon catalytic subunit)
- TIL2 (DNA polymerase epsilon catalytic subunit)

Further genes annotated to more specific terms (26):
- AT1G24290 (AAA-type ATPase family protein)
- AT1G49980 (DNA/RNA polymerases superfamily protein)
- AT1G52950 (Nucleic acid-binding, OB-fold-like protein)
- AT1G74350 (Intron maturase, type II family protein)
- AT2G05642 (Nucleic acid-binding, OB-fold-like protein)
- AT3G03920 (H/ACA ribonucleoprotein complex, subunit Gar1/Naf1 protein)
- AT4G19130 (Replication factor-A protein 1-like protein)
- AT5G04050 (RNA-directed DNA polymerase (reverse transcriptase))
- AT5G18180 (H/ACA ribonucleoprotein complex, subunit Gar1/Naf1 protein)
- AT5G52800 (DNA primase)
- ATR (Ataxia telangiectasia-mutated and RAD3-like protein)
- DPB2 (DNA polymerase epsilon subunit B2)
- ICU2 (DNA-directed DNA polymerase)
- matK (maturase K)
- PCNA1 (proliferating cellular nuclear antigen 1)
- PCNA2 (proliferating cell nuclear antigen 2)
- POLD3 (DNA-directed DNA polymerase)
- POLD4 (polymerase delta 4)
- POLH (Y-family DNA polymerase H)
- RAD50 (DNA repair-recombination protein (RAD50))
- REV3 (recovery protein 3)
- RPA1A (replication protein A 1A)
- RPA70B (RPA70-kDa subunit B)
- RPA70C (Replication factor-A protein 1-like protein)
- RPA70D (Replication factor-A protein 1-like protein)
- TERT (telomerase reverse transcriptase)

Identifier: GO:0071897
Synonyms: DNA anabolism; DNA biosynthesis; DNA formation; DNA synthesis
Parent terms: is a DNA metabolic process; is a nucleic acid biosynthetic process
Child terms with annotated genes: DNA synthesis involved in DNA repair (4); RNA-templated DNA biosynthetic process (19); DNA synthesis involved in DNA replication (8)
